Gene set: Human papillomavirus type 106 E7 protein
Species: Homo sapiens
Database: Enrichr library Virus-Host PPI P-HIPSTer 2020
Set type: human proteins that interact, or are predicted to interact, with a virus or viral protein
Resource: http://phipster.org/

Genes (11):
RBL1, VARS1, BAG3, RB1, SRC, ESR1, ARHGEF4, GRB2, RBL2, CLTCL1, FN1
